# oligoasthenoteratozoospermia

Organism: Xenopus tropicalis
Source: Alliance of Genome Resources disease annotations
Evidence codes: IEA electronic annotation

A form of male infertility that is characterized by a combination of low number or oligozoospermia, poor motility or asthenozoospermia, and abnormal shape or teratozoospermia of sperms. OAT is the most common cause of male subfertility.

Associated genes (9):
- agfg1 (ArfGAP with FG repeats 1): implicated via orthology, IEA based on Agfg1 (Mmu)
- ccdc157 (coiled-coil domain containing 157): implicated via orthology, IEA based on Ccdc157 (Mmu)
- cfap58 (cilia and flagella associated protein 58): implicated via orthology, IEA based on Cfap58 (Mmu)
- cfap61 (cilia and flagella associated protein 61): implicated via orthology, IEA based on Cfap61 (Mmu)
- cfap70 (cilia and flagella associated protein 70): implicated via orthology, IEA based on Cfap70 (Mmu)
- mlx (MLX, MAX dimerization protein): implicated via orthology, IEA based on Mlx (Mmu)
- poc1b (POC1 centriolar protein B): implicated via orthology, IEA based on Poc1b (Mmu)
- ppp4c (protein phosphatase 4 catalytic subunit): implicated via orthology, IEA based on Ppp4c (Mmu)
- spata20 (spermatogenesis associated 20): implicated via orthology, IEA based on Spata20 (Mmu)

Identifier: DOID:0070311
Synonyms: OAT; oligoasthenoteratospermia; oligoasthenoteratozoospermias
Parent terms: is a oligospermia; is a Asthenozoospermia; is a Teratozoospermia
